plaques
Homo sapiens, Harmonizome dataset GeneRIF Biological Term Annotations

Set type: biological term
Association: gene-biological term associations from literature-supported statements describing functions of genes
Measurement: association by literature curation

Genes (248):
ACE, ACHE, ADAM15, ADAMTS1, ADAMTS13, ADAMTS14, ADAMTS2, ADAMTS3, ADAMTS4, ADAMTS5, ADAMTS8, ADIPOQ, ADIPOR1, ADM, AGER, AHSG, ALB, ALOX5, ANGPTL4, ANKRD1, ANXA1, APCS, APLP1, APOA1, APOB,
APOD, APOE, APOH, APP, AZU1, BACE1, BCHE, BCL2L1, BGLAP, BSG, C5, CACNA1C, CALM1, CARD8, CASP2, CCL18, CCL2, CCL21, CCL27, CCN2, CCR1, CCR7, CD163, CD1C, CD40,
CD40LG, CD68, CD74, CDH5, CDKN2A, CERT1, CES1, CHGA, CHGB, CKLF, CLEC4C, CLSTN3, CNR1, CNR2, COL10A1, COL18A1, COL1A1, COL2A1, CREB1, CRP, CST3, CTSD, CX3CL1, CX3CR1, CXCL10,
CXCL8, CXCR4, DKK1, EGR1, EIF2AK2, ELANE, ELN, ENG, ENPP1, EPS15, ERBB4, F11R, F3, FABP4, FGF2, FOXP3, FURIN, GATA1, GGT2P, GJA1, GJA4, GJA5, GJB1, GJB2, GLP1R,
GMFB, GP6, GPR132, GSTM1, GSTT1, GZMB, HABP2, HBA1, HIF1A, HMGA1, HMGB1, HMOX1, HP, HPCAL1, HSD11B1, HSPB1, HSPB8, HSPD1, ICAM1, IFNG, IGFBP1, IL10, IL18, IL1A, IL2,
IL22, IL5, IL6, ITGAV, ITGB2, ITGB3, ITPKB, JUP, LCN2, LEPR, LOC646506, LPA, LRRC15, MAPT, MBL2, MBP, MERTK, MICA, MICB, MIF, MIR145, MIR24-1, MME, MMP1, MMP12,
MMP14, MMP2, MMP7, MMP9, MPO, MTHFR, MX1, MX2, NAMPT, NDRG2, NEWENTRY, NFKB1, NPPC, NPR2, NPR3, NQO1, NR4A3, NTN1, OGN, OLR1, P2RY12, PAPPA, PCSK6, PECAM1, PGF,
PIN1, PKP1, PKP2, PLA2G7, PLAT, PLAUR, PON2, PPARD, PPARG, PPIA, PRL, PRNP, PROCR, PROS1, PSEN1, PSMB5, PTAFR, PTGER4, PTGES, PTN, PTX3, RETNLB, RUNX2, S100A9, S100B,
SELE, SERPINA3, SERPINE1, SERPINI1, SIRT1, SLC30A1, SLC30A3, SLC30A4, SLC30A5, SLC30A6, SLC30A7, SNCA, STC1, SYPL2, TARDBP, TF, TFPI, TFPI2, TFRC, TGFB1, TGM1, TGM2, TIMP1, TIMP2, TIMP3,
TLN1, TLR4, TLR7, TNF, TNFRSF11B, TNFRSF12A, TNFSF10, TNFSF11, TNFSF13, TNFSF13B, TNFSF14, TP53, TREM1, TREM2, TREML4, TXN, TXNIP, UCP2, UNC5B, VCAM1, VEGFA, VKORC1, VSNL1
